# BRIMONIDINE

Organism: Homo sapiens
Source: DGIdb

Targets (9):
- ADRA2A (adrenoceptor alpha 2A): agonist; ChEMBL, DTC, GuideToPharmacology, PharmGKB, TEND, TTD, TdgClinicalTrial
- ADRA2B (adrenoceptor alpha 2B): agonist; ChEMBL, GuideToPharmacology, PharmGKB, TEND
- ADRA2C (adrenoceptor alpha 2C): agonist; ChEMBL, GuideToPharmacology, PharmGKB, TEND, TTD
- ALDH1A1 (aldehyde dehydrogenase 1 family member A1): DTC
- EHMT2 (euchromatic histone lysine methyltransferase 2): DTC
- HPGD (15-hydroxyprostaglandin dehydrogenase): DTC
- KDM4E (lysine demethylase 4E): DTC
- RGS4 (regulator of G protein signaling 4): DTC
- VDR (vitamin D receptor): DTC
